GO term: respiratory burst
Species: Gallus gallus
Database: Gene Ontology annotations
Description: A phase of elevated metabolic activity, during which oxygen consumption increases; this leads to the production, by an NADH dependent system, of hydrogen peroxide (H2O2), superoxide anions and hydroxyl radicals.
Identifier: GO:0045730
Synonyms: metabolic burst; oxidative burst
Parent terms: is a metabolic process
Child terms with annotated genes: respiratory burst involved in defense response (1)
Aspect: biological process
Evidence codes: IBA biological aspect of ancestor; IEA electronic annotation

Genes annotated directly (4):
- CYBA (cytochrome b-245 alpha chain): involved in, IEA
- NCF1C (neutrophil cytosolic factor 1C pseudogene): involved in, IBA
- NCF2 (neutrophil cytosolic factor 2): involved in, IEA
- NCF4 (neutrophil cytosolic factor 4): involved in, IEA

Further genes annotated to more specific terms (1):
- CYBC1 (cytochrome b-245 chaperone 1)
